# Apoptotic cleavage of cell adhesion proteins

Organism: Rattus norvegicus
Source: Reactome, Enrichment Map gene sets
Note: members projected from human orthologs

Genes (11):
Ocln, Pkp1, Cdh1, Dsg1, Tjp1, Dsg3, Dsg2, Tjp2, Casp3, Dsp, Ctnnb1

Identifier: 10185077
